negative regulation of HRI-mediated signaling
Rattus norvegicus, Gene Ontology annotations

Any process that stops, prevents, or reduces the frequency, rate or extent of HRI-mediated signaling.

Identifier: GO:0141191
Parent terms: is a biological regulation
Aspect: biological process
Evidence codes: IEA electronic annotation; ISO sequence orthology; ISS sequence or structural similarity

Genes annotated directly (2):
- Ubr4 (ubiquitin protein ligase E3 component n-recognin 4): involved in, ISS; ISO
- Kcmf1 (potassium channel modulatory factor 1): involved in, IEA; ISO
